# GO0030539 male genitalia development

Organism: Mus musculus
Source: miEAA, miRWalk GO mature

microRNAs (20):
mmu-miR-124-3p, mmu-miR-134-5p, mmu-miR-137-3p, mmu-miR-149-5p, mmu-miR-153-3p, mmu-miR-17-5p, mmu-miR-200a-3p, mmu-miR-219a-5p, mmu-miR-223-3p, mmu-miR-26a-5p, mmu-miR-297a-5p, mmu-miR-324-3p, mmu-miR-340-5p, mmu-miR-34b-5p, mmu-miR-362-5p, mmu-miR-363-3p, mmu-miR-425-5p, mmu-miR-758-3p, mmu-miR-7b-5p, mmu-miR-9-5p
